# bud

Organism: Homo sapiens
Source: Harmonizome dataset TISSUES Text-mining Tissue Protein Expression Evidence Scores
Set type: tissue
Association: protein-tissue associations from automated text-mining of biomedical literature
Measurement: association by text-mining

Any small part of the embryo or adult metazoon more or less resembling the bud of a plant and presumed to have potential for growth and differentiation. (BRENDA Tissue and Enzyme Source Ontology, BTO_0001639)

Genes (986):
SHH, ZP2, HOXD13, FGF4, HOXD11, FGF10, FGF8, HOXD12, BMP4, GLI3, HOXA13, MSX1, KIAA0586, GDNF, HOXB7, FGF1, PAX3, SOX9, WNT11, MYF5, PAX2, MSX2, MNX1, MYOD1, TBX4,
HOXA11, GREM1, BMP2, ALX4, SALL1, WNT7A, FGFR2, GLI1, BMP7, TBX5, PTCH1, LMX1A, IHH, SPRY1, NOG, LMBR1, CYP26A1, WNT3A, SIX2, ETV4, EN1, ETV5, MYOG, TGFB1, TBX6,
RET, LMX1B, HAND2, FN1, GDF11, WNT9B, FGFR1, HOXD9, NOTCH1, RIMS4, HOXA9, TNC, LBX1, FMN1, CHRD, ALDH1A2, CDH2, ACAN, PAX9, WNT5A, SIX1, PRKX, COL2A1, ACADS, KIF26B,
HOXB8, HOXD10, FGF7, WNT2B, MET, MYF6, DACT2, PITX1, ARHGAP5, HOXB6, EYA1, DACT1, PKD1, LEF1, RARS1, TBX18, SIX4, ITGA8, CYP26B1, NPNT, GLB1, PITX2, TBX2, CDX4, SDC3,
SCUBE3, SLAIN1, SPRY2, FOXD2, SHOX, ESR1, COL26A1, TBX15, FRAS1, WNT7B, NKX2-1, FGF9, HNF4A, FLRT3, TEF, DDX59, TWIST1, DLX5, CITED1, FGFR3, FBXL12, SERTAD4, MAB21L2, FGFRL1, IGF1,
FGF2, ALPP, AMELX, SFTPC, BARX2, ROBO2, TGFB2, HGF, GDF5, BMP3, ALPG, ALPL, WNT1, AMELY, TBX3, HOXB5, PCNA, PAX1, DKK1, MSGN1, MTERF4, CSN1S1, AFF3, VCAN, PRTG,
BMPR1B, BSN, CSN2, BMPR1A, HOXB9, DSTYK, WT1, ALX3, FZD1, ZIC3, AXIN2, HOXD1, FZD10, MEOX2, CDH6, SPRY3, WNT6, ZKSCAN8, CDH1, SPRR1A, RARG, DLL1, TCTN3, CIBAR1, HOXC13,
DLX6, CDH11, PGR, LMCD1, CLTRN, MDK, SP8, JAG1, CRABP2, EMX2, CUX1, DHRS3, SPATA6, PTCH2, NEO1, ARID3B, SHOX2, PRPF40A, EXT1, GOLGB1, FGF17, WNT9A, MAB21L1, SOX5, FOXRED1,
HES6, GLI2, SFRP2, OFD1, STING1, NID1, OSR2, HES7, EVX1, RUNX2, SOX6, BMPER, EYA2, SHISA2, DUSP6, FGFR4, SALL3, TWIST2, CDX2, CD44, PAX7, FST, ITGB1, VANGL2, ZIC2,
AREG, CDX1, AMER3, HLX, HS6ST2, ITM2A, GATA4, GZF1, TFAP2A, TGFB3, FREM2, SPRY4, SCUBE1, LAMB2, NRTN, CTDNEP1, HNF1B, FREM1, ALDH8A1, MYH6, MED31, ONECUT1, TBC1D5, ADAM19, EMILIN1,
EN2, JAG2, NFAM1, LGR4, HS6ST1, NOTCH2NLA, HOXC11, NOTCH2, SMO, HOXB1, ISL1, ZNF219, TINAG, PTHLH, HOXB3, PAPLN, EIF3CL, CACNG4, TMEM100, GDF1, RARB, HOXC6, EZH2, AQP2, ARL4C,
RAD54L2, RNF126, SDC2, MEIS1, GPC3, HSPB9, HMX2, FUZ, NCAM1, AKT1, NR6A1, PBX3, MEOX1, RBP2, SDK2, NMU, GPRASP1, DOK6, INS, FOXA1, LFNG, CDCA4, PLXNB2, RWDD2B, CDH16,
CTSC, HHEX, OVOL2, TENT5A, LHX1, NTAN1, ARHGAP18, CCDC110, HOXC9, PRRX1, DNAJC12, RSPO2, FAT4, IRAK1BP1, MESP2, PDLIM1, SMAD2, CRELD1, DES, STARD13, BMP6, DYNC1I1, PARD3B, ODF1, SOSTDC1,
SPSB4, EPHB3, ZBTB35, PKHD1, USP29, DBX2, PTN, SIX5, RFNG, LY6H, PBX2, AMBN, WNT2, PSMD10, HOXA10, PBX1, EVX2, GJA1, FBXW4, GATA6, ITGA3, YAP1, FZD4, EIF3C, DICER1,
BMP5, NTN3, PYGO1, HMGN2, MMRN1, DCN, IRX2, SMAD4, MATN1, NTN1, SOX11, MMP13, LRP6, EFNB1, RRAS2, GRIP2, ATMIN, PKNOX2, SNX3, PTH, HEY1, TUFT1, LRP5, SPP1, IRX1,
CDH4, DLL3, UBR1, RUNX3, BTN1A1, TLE4, KCNJ8, FCRLB, DNTT, LAMC1, GSPT1, TYRO3, IGF1R, PLXDC2, ESR2, MMRN2, RUNX1, IL17B, COL11A2, SLITRK6, IFT88, ATF5, TSHZ1, MMP15, MTF2,
TIMELESS, NDN, PRDM1, GPC1, GLIS1, SOX2, ARHGAP31, SDC4, ACP3, ARL6, NPHS1, TF, DUX4L9, COL10A1, DUX4L4, NEK9, FZD8, AQP1, GUSB, HAPLN1, PKD1P6, DLK1, NGF, VEGFA, TEAD3,
SEMA3A, TP53, HEYL, FLRT2, SMURF2, WWTR1, NET1, ANKRD17, COL11A2P1, TRPS1, CYTL1, LZTS2, WNT8B, MMP2, FRS3, FGF20, HAS2, CTNND1, LOX, IGFBP5, EFNA1, EXTL2, IRX3, MSTN, ATP12A,
CCND1, NKX2-8, FKBP1C, LTO1, CIRBP, ATP4A, HOXB2, HSPB3, MED15, KAT6B, NR2F2, SEMA3C, ELAVL4, SDK1, EPHA4, TDRD7, TDRD6, PLXNB3, EVC2, ANKK1, SOBP, PSPN, DKK2, SYNJ2BP, CTBP1,
BRCA1, HOXB13, DACT3, TIMP2, GSC2, PJA1, CALCA, FGF3, TPM1, TWSG1, TCF21, MMP9, MYL1, RAB7A, B3GAT1, CHST15, EXTL1, DVL1, PROX1, CASP8AP2, TENM2, PXN, GPHB5, LMO4, TMEM216,
TLE2, VGLL3, CRB3, SP7, SRSF4, CHAF1A, CDC42, WNT10B, DSCAM, MIR363, ID2, VGLL2, BMPR2, COL15A1, ECM1, SCGB1A1, EGFL6, FOXF1, TLE1, DCAF7, FOXA2, OTX2, NPAS1, ERBB2, FGF6,
TJP1, MKX, FGF19, TBXT, NAV3, EAF2, FBN2, PIWIL1, MYOM2, SCUBE2, HOXA3, FRZB, CTBP2, SP6, BDKRB2, SCNN1A, LAMC2, PLXNB1, DDX39A, NGEF, NES, WWP2, PKD2, ELAVL2, NRCAM,
DOK4, OSR1, ALB, TBX1, DVL2, MYL3, SOX14, CYP26C1, EGFR, CITED2, ZIC1, DLX3, SMARCD3, IFNLR1, AQP3, FOXM1, MTERF1, PDGFRA, ACTC1, CASP3, ZBTB16, UNCX, ROR2, ID1, LDLRAD4,
HOXC10, WNT3, PRICKLE2, BCHE, IRX5, GPC5, CYS1, UFD1, TMED10, HBEGF, HOXC5, CHUK, JUN, MEIS2, UGDH, AGT, TCF7L1, ZIC4, SEMA3D, DIO2, TGFBR1, TNNT2, GFAP, EYA4, EPHA7,
ASCC3, ALX1, ADAMTS20, MUSTN1, SERPINE2, DNAH8, FOXC1, EMB, NANOG, DHH, PARP3, CD3E, SCARA5, DERA, GBX2, CLDN3, RARA, EPYC, AXIN1, MECOM, KIF5C, PTP4A2, KRT5, PLXDC1, ERBB3,
FOXA3, SLC12A2, NRP1, METTL13, PTF1A, PTK2B, TRIM15, TRIM10, SLC12A1, TRIM26, SLC38A4, MTHFD1L, SOX17, TBX22, GTF2IRD1, PLXNC1, MMP20, SLC7A8, HSPB8, CELF1, LMNA, ELAVL1, HNF1A, GPR176, MGAT1,
AMTN, FABP2, FUT4, THBS4, KIRREL3, NEU2, GATA5, KIRREL2, LHX2, ZFYVE9, CALD1, HESX1, BARX1, TBX20, NBPF1, GTF2I, PLXNA1, CD34, ANXA4, SFTPB, ANK1, FLT4, STAB2, KIF3A, PAOX,
DLX1, KIRREL1, MUC1, DSPP, RGMB, PCDH8, ZFPM1, PKP3, VAX2, ELL, GPHA2, IRF6, TRPM3, XBP1, ID4, AMER1, SATB1, EIF4A2, SLC1A5, TOP2B, FOXJ1, SLC7A5, PRKD3, CRP, SEMA4C,
STAT5A, SCNN1B, PYGO2, PSMA7, AFP, DCC, RBP4, KTN1, AMBP, MUC6, BASP1, IDH1, ABR, HNRNPA2B1, CSF1, SLC25A13, PPARGC1B, MARK3, ASH2L, TIPARP, SYP, AMHR2, SIX3, MIOX, SLC5A11,
ELAVL3, ZBTB17, APC, GCNT2, STK16, MT1M, NRP2, CHN1, IFITM2, HSPA4, ZBTB48, GRN, EMD, MT1G, SPARC, TTR, ZNF135, CLNS1A, KRT6A, MSC, SERPINB7, PDPN, CTRB2, FAM3C, ENAM,
CRIPTO, VSNL1, XYLT1, ZFHX3, PRSS58, CELSR1, AANAT, THBS2, SLC3A2, RXRG, CTRB1, KRT14, SEMA3B, NEUROD1, PRLR, CP, KLK4, HSF4, KCNJ1, SCNN1G, ID3, IKBKG, SCRIB, CFL1, UBA52,
CYP1B1, MOCS2, TFAP2C, RB1CC1, CNOT1, CHD1L, FLT1, GTF3A, FSCN1, ACE2, EPHA2, CDC25A, RACK1, CLDN11, NEK8, CNTN1, GZMH, IDH2, UBB, PARP2, PLA2G10, EPCAM, CHRM4, KDM6A, FOXF2,
PDXK, HSPA9, POU3F3, LINC00207, DHODH, KDM6B, NDE1, MATN3, NDUFA5, SLC5A2, ZNF331, VANGL1, VEGFD, MAF, CERS4, RHCE, SCD5, FBLN2, APOLD1, NPHP1, TENM4, MKS1, FOXI1, PRICKLE1, IRS1,
P3H1, MAFB, S100A6, KSR1, SEM1, NR2C2, GDF7, LYVE1, HMGN1, WNT5B, MLN, ALDH1A3, GATA3, SYNPO, FABP3, NDST1, NTF3, DSTN, CDC45, STS, INVS, GCM1, AGTR1, G6PC1, SLC17A5,
ESRRG, CCNB2, KLF10, TFG, MYOCD, TLE3, AFG2A, ANGPTL6, SDF4, CAND1, AGTR2, CNBP, HBA1, PPT1, SLC4A1, CUX2, NGFR, IGFBP3, SPART, CAST, CHRDL1, PHF6, DPEP1, RANBP1, SFRP1,
FAU, COL5A1, C12orf57, HSPB2, HBA2, FZD2, HHIP, AKAP13, SDCBP, VWF, FOXE1, TNF, RREB1, DMRTA1, CHST11, MMP11, BMP1, ZEB1, RHBG, GPC4, THBD, ATP6V0A1, ARHGAP35, KRT19, TTPA,
GADD45A, RBP1, SOX10, REN, MMP14, RHD, MATN2, SHC4, SMAD9, GATM, NUCB2, RNF34, LPAR4, ELF5, QRSL1, ITGAM, USP1, EHD1, TGM3, MAFF, CSN3, CDH7, DBT, PABPN1, LRP4,
FEV, NPR2, LGALS4, SPINT1, HDGF, AKAP5, LGALS1, TENM1, SMUG1, SRSF5, FGF13, MYH2, SREBF1, EFNA5, BAG3, LGALS3, TFAP2B, TGM2, SUPT20H, CFTR, GAST, DUX4L8, PLPP3, HOXC4, PLA2G2A,
AQP5, TNNT1, CFL2, TYR, CHST14, LALBA, SIM2, WDHD1, STRA6, ZHX2, EBF2, FBLN1, SLC6A2, SLC9A1, WNT16, HOXD4, PPFIA1, KLK5, TLK2, IRX6, MCAT, PRKG1, FZD3, SKI, CDH19,
RHCG, NOTCH3, PAH, G0S2, MST1, PRP4K, PIDD1, EVC, ARX, CD2BP2, NME1
